# epithelial cell apoptotic process

Organism: Canis lupus familiaris
Source: Gene Ontology annotations
Aspect: biological process
Evidence codes: IEA electronic annotation

Any apoptotic process in an epithelial cell.

Genes annotated directly (1):
- NFKBIZ (NFKB inhibitor zeta): involved in, IEA

Further genes annotated to more specific terms (5):
- ATF2 (activating transcription factor 2)
- CAPN10 (calpain 10)
- EDNRA (endothelin receptor type A)
- RYR2 (ryanodine receptor 2)
- SIX3 (SIX homeobox 3)

Identifier: GO:1904019
Synonyms: epitheliocyte apoptotic process
Parent terms: is a apoptotic process
Child terms with annotated genes: type B pancreatic cell apoptotic process (2); hepatocyte apoptotic process (1); podocyte apoptotic process (1); lens fiber cell apoptotic process (1)
